Organism: Mus musculus
Source: TFLink, small- and large-scale evidence (part 2 of 2)

Targets, continued:
Mrpl30, Mrpl39, Mrpl4, Mrpl40, Mrpl43, Mrpl44, Mrpl45, Mrpl48, Mrpl49, Mrpl51, Mrpl54, Mrps16, Mrps18b, Mrps30, Mrps31, Mrps34, Mrps5, Mrps6, Mrps7, Mrrf, Mrtfa, Mrtfb, Mrto4, Ms4a19, Ms4a5,
Msantd3, Msh3, Msi1, Msi2, Msl2, Msmo1, Msrb1, Msrb3, Mt1, Mt2, Mta2, Mta3, Mtch1, Mtcl1, Mtcl2, Mtcl3, Mtdh, Mtf2, Mthfd1, Mthfd1l, Mthfsd, Mtif2, Mtmr10, Mtmr12, Mtmr3,
Mtmr4, Mtmr6, Mtmr7, Mtmr9, Mtnap1, Mtnd2, Mtnd5, Mtor, Mtrex, Mtrf1l, Mtrr, Mtss1, Mttp, Mturn, Mtus1, Mutyh, Mvd, Mxd1, Mxd4, Mxi1, Myadm, Mybbp1a, Myc, Mycbp, Mycbp2,
Mycl, Mycn, Mydgf, Myh9, Myl12a, Myl12b, Myl6b, Myo1c, Myo1d, Myo1h, Myo5a, Myo5b, Myo9a, Myo9b, Mypop, Myt1l, Mzt2, N4bp2, N4bp2l1, N4bp2l2, Naa10, Naa12, Naa25, Naa38, Naa40,
Naa50, Naa60, Naaa, Nabp1, Nabp2, Nacc2, Nadk, Nadk2, Nadsyn1, Nae1, Naf1, Nagk, Nampt, Nap1l1, Nap1l3, Napa, Napg, Nars1, Nars2, Nasp, Nat10, Nat9, Natd1, Nav1, Nav2,
Nbas, Nbeal1, Ncald, Ncapd2, Ncapg2, Ncbp2, Ncbp2as2, Ncbp3, Ncdn, Nck1, Nck2, Nckap1, Nckap5, Nckap5l, Nckipsd, Ncln, Ncoa2, Ncoa5, Ncor2, Ndc80, Ndel1, Ndor1, Ndp, Ndrg1, Ndrg4,
Ndufa11, Ndufa2, Ndufa6, Ndufa7, Ndufaf8, Ndufb11, Ndufb2, Ndufb3, Ndufb5, Ndufb9, Ndufs2, Ndufs6, Ndufv1, Ndufv3, Neb, Nebl, Nectin2, Nedd4, Nedd4l, Negr1, Nek11, Nek4, Nek8, Nek9, Nelfa,
Nelfb, Nelfcd, Nemf, Nemp1, Nemp2, Net1, Neurl4, Neurod1, Neurod2, Nf2, Nfatc2ip, Nfia, Nfib, Nfic, Nfil3, Nfix, Nfkbib, Nfkbid, Nfkbie, Nfrkb, Nfu1, Nfxl1, Nfya, Nfyb, Ngdn,
Ngrn, Nhlrc1, Nhlrc3, Nhp2, Nicn1, Nicol1, Nip7, Nipbl, Nipsnap1, Nipsnap3b, Nit1, Nkain4, Nkapd1, Nkiras1, Nktr, Nle1, Nlgn1, Nlgn2, Nlk, Nmbr, Nme1, Nme3, Nme6, Nme7, Nmnat2,
Nmral1, Nmt2, Nnmt, Noa1, Noc2l, Noc3l, Noc4l, Nol10, Nol12, Nol4, Nol4l, Nol7, Nol9, Nomo1, Nono, Nop14, Nop53, Nop56, Nop9, Nopchap1, Nos1, Nosip, Nova1, Nova2, Noxo1,
Npat, Npb, Npc1, Nphp4, Nploc4, Npm1, Npm3, Npsr1, Nptn, Nptx2, Nptxr, Nr1d1, Nr1h2, Nr2c1, Nr2c2, Nr2f1, Nr2f6, Nr4a1, Nr4a3, Nrarp, Nras, Nrdc, Nrep, Nrf1, Nrg1,
Nrg2, Nrg4, Nrm, Nrn1, Nrxn1, Nrxn2, Nsf, Nsfl1c, Nsg2, Nsmce1, Nsmce2, Nsmce4a, Nsun2, Nsun3, Nsun4, Nsun6, Nt5c, Nt5c2, Nt5c3, Nt5c3b, Nt5m, Ntm, Ntrk2, Nuak1, Nub1,
Nubp2, Nucb1, Nudc, Nudcd3, Nudt1, Nudt14, Nudt17, Nudt18, Nudt19, Nudt2, Nudt21, Nudt4, Nudt8, Nudt9, Nufip2, Numb, Nup107, Nup153, Nup155, Nup210, Nup214, Nup35, Nup37, Nup54, Nup58,
Nus1, Nusap1, Nvl, Nwd2, Nxn, Nyap2, Oacyl, Oard1, Oat, Obsl1, Ocel1, Ociad2, Odad3, Odc1, Odf2, Odf2l, Odr4, Oga, Ogdh, Ogdhl, Ogfod1, Ogfod2, Ogfr, Ogg1, Oip5,
Ola1, Olig1, Onecut2, Opa3, Ophn1, Optc, Or9g4, Orai2, Orc4, Orc6, Ormdl2, Osbp, Osbpl1a, Osbpl5, Osbpl8, Osbpl9, Osgep, Osgepl1, Osgin2, Ostc, Ostm1, Otud4, Otud5, Otud6b, Otulin,
Ovca2, Oxa1l, Oxld1, Oxr1, Oxsr1, P2rx4, P4ha1, P4hb, Pa2g4, Pabpc1, Pabpc4, Pacrg, Pacs1, Pacsin3, Pafah1b1, Pafah1b2, Pafah1b3, Pafah2, Pag1, Paics, Paip2, Paip2b, Pak1ip1, Pak4, Pak5,
Pak6, Pakap, Palb2, Pald1, Palld, Pals1, Pals2, Pam, Pan2, Pank1, Pank2, Pank4, Panx1, Papola, Paqr7, Paqr9, Pard6b, Parn, Parp11, Parp2, Parp6, Parpbp, Pars2, Parvb, Pate2,
Patl1, Patz1, Pawr, Paxbp1, Paxx, Pbdc1, Pbld1, Pbld2, Pbrm1, Pbx1, Pbx2, Pbx4, Pcbp1, Pccb, Pcdh1, Pcdh15, Pcdh17, Pcdh18, Pcdh7, Pcdh8, Pcdh9, Pcdhac2, Pcdhgc5, Pcf11, Pcgf2,
Pcid2, Pcif1, Pcm1, Pcmt1, Pcmtd1, Pcna, Pcnp, Pcnx2, Pcnx4, Pcolce2, Pcsk2, Pcsk4, Pcsk5, Pcyox1, Pcyox1l, Pcyt1a, Pdap1, Pdcd10, Pdcd11, Pdcd7, Pdcl3, Pde10a, Pde1a, Pde1b, Pde4b,
Pde4d, Pde4dip, Pde8a, Pdgfc, Pdgfrb, Pdha1, Pdhb, Pdia4, Pdia6, Pdik1l, Pdk1, Pdk3, Pdp1, Pdpr, Pds5a, Pdss1, Pdzd2, Pdzd7, Pdzrn3, Peak1, Pebp1, Pef1, Peg10, Peg3, Peli2,
Pelo, Pelp1, Pemt, Penk, Pepf, Per1, Per2, Per3, Pes1, Pet100, Pex1, Pex11b, Pex12, Pex13, Pex5, Pex7, Pfas, Pfkfb2, Pfkfb3, Pfn2, Pgam1, Pgap1, Pgap3, Pgk1, Pgm2l1,
Pgrmc2, Phactr1, Phb2, Phc3, Pheta1, Phf1, Phf12, Phf13, Phf14, Phf19, Phf20, Phf21b, Phf24, Phf3, Phf6, Phf7, Phf8, Phip, Phkb, Phlda3, Phospho2, Phpt1, Phrf1, Phtf1, Phtf2,
Phyhipl, Phykpl, Pi4kb, Pianp, Pias1, Pias2, Pias4, Pick1, Pierce2, Piga, Pigb, Pigc, Pigh, Pigm, Pigo, Pigp, Pigt, Pigyl, Pigz, Pih1d1, Pih1d2, Pik3cd, Pik3ip1, Pik3r1, Pik3r2,
Pik3r3, Pim3, Pimreg, Pinx1, Pip4k2b, Pip4k2c, Pip4p1, Pip5k1c, Pisd, Pithd1, Pitpna, Pitpnb, Pitrm1, Pja2, Pjvk, Pkd2l2, Pkia, Pkn3, Pknox2, Pkp4, Pla2g15, Plaa, Plagl1, Plagl2, Plcg1,
Plcxd2, Plcxd3, Plekha3, Plekha4, Plekha5, Plekha8, Plekhh3, Plekhm1, Plekhm3, Pllp, Plpp1, Plpp5, Plpp6, Plppr2, Plppr3, Plscr3, Pltp, Plxna2, Plxna4, Plxnb1, Plxnc1, Plxnd1, Pmm2, Pmpca, Pms2,
Pmvk, Pnisr, Pnkd, Pnma1, Pnn, Pnpla2, Pnpla7, Pnpla8, Pnpt1, Pnrc1, Podxl, Pofut1, Pofut2, Pogz, Polb, Pold2, Pold3, Poldip2, Pole4, Polh, Poli, Polk, Polq, Polr1a, Polr1c,
Polr1d, Polr1h, Polr1has, Polr2a, Polr2b, Polr2d, Polr2e, Polr2f, Polr2g, Polr2i, Polr2k, Polr2l, Polr2m, Polr3a, Polr3c, Polr3d, Polr3f, Pom121, Pomgnt1, Pomk, Pomp, Pomt1, Pop4, Pop5, Por,
Pot1a, Pou2f1, Pou2f2, Pou3f2, Pou3f3, Pou6f1, Ppa1, Ppa2, Ppan, Ppargc1a, Ppat, Ppdpf, Ppfia2, Ppfia3, Ppfibp1, Ppia, Ppib, Ppif, Ppig, Ppil3, Ppip5k1, Ppip5k2, Ppm1a, Ppm1b, Ppm1d,
Ppm1g, Ppm1h, Ppm1l, Ppme1, Ppox, Ppp1cb, Ppp1r10, Ppp1r12a, Ppp1r12b, Ppp1r13l, Ppp1r14b, Ppp1r15a, Ppp1r15b, Ppp1r1b, Ppp1r21, Ppp1r37, Ppp1r3d, Ppp1r3e, Ppp1r8, Ppp2ca, Ppp2cb, Ppp2r1a, Ppp2r1b, Ppp2r2b, Ppp2r2c,
Ppp2r3d, Ppp2r5a, Ppp2r5b, Ppp3ca, Ppp3cb, Ppp3r1, Ppp4r2, Ppp4r3a, Ppp4r3b, Ppp6c, Ppp6r3, Ppt1, Ppt2, Pramel12, Prc1, Prcp, Prdm15, Prdm4, Prdm8, Prdm9, Prdx2, Prdx5, Preb, Prelid1, Prelid3b,
Prep, Prex1, Prickle1, Prickle2, Prickle4, Prima1, Primpol, Prkab1, Prkab2, Prkaca, Prkag2, Prkar1a, Prkar1b, Prkca, Prkce, Prkci, Prkcsh, Prkcz, Prkdc, Prkn, Prkra, Prkrip1, Prmt3, Prmt5, Prmt7,
Prmt8, Prodh2, Prok2, Prorp, Proser1, Prpf19, Prpf31, Prpf38b, Prpf4, Prpf40a, Prpf4b, Prpsap1, Prr11, Prr12, Prr14l, Prr18, Prr5l, Prrc1, Prrc2a, Prrg2, Prtn3, Prxl2a, Prxl2c, Psd2, Psd3,
Psen2, Psip1, Psma1, Psma5, Psma7, Psmb2, Psmb3, Psmb4, Psmb9, Psmc1, Psmc2, Psmc3ip, Psmd12, Psmd2, Psmd3, Psmd5, Psmd7, Psmd8, Psmd9, Psme2, Psme3ip1, Pspc1, Psph, Ptbp1, Ptcd3,
Ptch1, Pten, Ptges3, Ptgr3, Ptk2, Ptma, Ptov1, Ptp4a1, Ptpa, Ptpdc1, Ptpn11, Ptpn12, Ptpn14, Ptpn2, Ptpn21, Ptpn23, Ptpn5, Ptpra, Ptprd, Ptprg, Ptprn, Ptprt, Ptprz1, Ptrh2, Ptrhd1,
Pts, Pttg1ip, Pum1, Pum2, Pura, Purb, Purg, Pus10, Pusl1, Pwwp2a, Pyroxd1, Qars1, Qdpr, Qki, Qser1, R3hcc1, R3hcc1l, R3hdm1, Rab11fip3, Rab11fip4, Rab14, Rab1b, Rab21, Rab24, Rab25,
Rab27a, Rab28, Rab33b, Rab34, Rab36, Rab39a, Rab39b, Rab3a, Rab3c, Rab3gap1, Rab3gap2, Rab3ip, Rab40b, Rab40c, Rab43, Rab5a, Rab5b, Rab5if, Rab6a, Rab7, Rabgap1, Rabgap1l, Rabggtb, Rabl2, Rabl3,
Rac1, Rac3, Rack1, Rad1, Rad17, Rad21, Rad23b, Rad50, Rad51, Rad51ap1, Rad51ap2, Rad51c, Rad51d, Rad54l2, Rad9b, Radil, Rai1, Ralbp1, Ralgapa1, Ralgps1, Ramacl, Ran, Ranbp1, Ranbp2, Rap1b,
Rap1gds1, Rapgef2, Rara, Rarg, Rasa1, Rasal1, Rasal2, Rasgef1b, Rasgef1c, Rasgrf1, Rasl11a, Rasl2-9, Rassf1, Rassf2, Raver1, Rb1cc1, Rbak, Rbbp4, Rbbp6, Rbbp7, Rbfox2, Rbks, Rbl1, Rbm11, Rbm14,
Rbm18, Rbm19, Rbm25, Rbm38, Rbm39, Rbm48, Rbm4b, Rbm5, Rbm6, Rbm7, Rbm8a, Rbms2, Rbpj, Rbsn, Rbx1, Rc3h1, Rcan1, Rcan2, Rcan3, Rcbtb1, Rcc1, Rcc2, Rccd1, Rce1, Rchy1,
Rcor1, Rcor3, Rdh11, Rdh13, Reck, Reep2, Reep3, Reep6, Rela, Rell2, Relt, Rem1, Rer1, Rere, Retreg2, Retreg3, Rev1, Rev3l, Rex1bd, Rexo2, Rexo4, Rexo5, Rfc1, Rfwd3, Rfx1,
Rfx2, Rfx3, Rfx5, Rfx7, Rgl1, Rgl2, Rgs12, Rgs13, Rgs17, Rgs19, Rgs2, Rgs3, Rgs6, Rgs7, Rgs7bp, Rhbdd3, Rhbdl3, Rheb, Rhebl1, Rhoa, Rhobtb1, Rhobtb2, Rhof, Rhog, Rhoq,
Rhpn1, Rhpn2, Ribc1, Ric1, Ric8b, Rida, Rif1, Rilpl1, Rimbp2, Rimklb, Riok1, Riok2, Riok3, Ripk1, Ripor2, Rit1, Rit2, Rita1, Rlf, Rmc1, Rmdn3, Rmi1, Rmi2, Rmnd1, Rmnd5b,
Rmp64, Rnaseh2a, Rnaseh2b, Rnasek, Rnd2, Rnf103, Rnf11, Rnf115, Rnf121, Rnf126, Rnf13, Rnf138, Rnf145, Rnf150, Rnf157, Rnf166, Rnf167, Rnf169, Rnf181, Rnf185, Rnf187, Rnf19a, Rnf208, Rnf216, Rnf217,
Rnf220, Rnf227, Rnf24, Rnf25, Rnf26, Rnf31, Rnf32, Rnf34, Rnf38, Rnf4, Rnf40, Rnf41, Rnf5, Rnf6, Rnf7, Rnft1, Rnft2, Rnh1, Rnmt, Rnpc3, Rnps1, Ror2, Rp2, Rpa1, Rpap1,
Rpap2, Rpe, Rpf1, Rpia, Rpl10, Rpl12, Rpl13, Rpl13a, Rpl14, Rpl15, Rpl17, Rpl18, Rpl19, Rpl22, Rpl22l1, Rpl23, Rpl24, Rpl27, Rpl28, Rpl29, Rpl3, Rpl30, Rpl31, Rpl35, Rpl35a,
Rpl36a, Rpl37, Rpl37a, Rpl4, Rpl41, Rpl7a, Rpl7l1, Rpl9, Rplp0, Rplp2, Rpn1, Rpn2, Rprd1a, Rprm, Rps11, Rps14, Rps15, Rps15a, Rps16, Rps17, Rps18, Rps19, Rps2, Rps21, Rps24,
Rps25, Rps28, Rps3a1, Rps6, Rps6ka2, Rps6ka4, Rps6ka6, Rps9, Rptor, Rpusd4, Rrad, Rragc, Rragd, Rras2, Rrbp1, Rrm2b, Rrn3, Rrp1, Rrp15, Rrp1b, Rrp36, Rrp7a, Rsad1, Rsbn1, Rsf1,
Rsl24d1, Rsph14, Rspry1, Rsrc2, Rsrp1, Rtel1, Rtf2, Rtl6, Rtn3, Rtn4, Rtn4rl1, Rttn, Rubcn, Rufy2, Rundc3b, Runx1t1, Rusc2, Rusf1, Rwdd2a, Rwdd2b, Rxfp1, Rxylt1, Rybp, S100pbp, Sacs,
Sae1, Samd1, Samd12, Samd14, Samd4, Samd7, Samm50, Sanbr, Sap30, Sapcd2, Sar1a, Saraf, Sardh, Sarm1, Sarnp, Sars1, Sart3, Sat1, Satb1, Sav1, Sbds, Sbf1, Sbf2, Sbk1, Sbno1,
Sc5d, Scaf1, Scaf11, Scaf4, Scaf8, Scai, Scamp1, Scamp3, Scamp4, Scarb1, Scarb2, Sccpdh, Scfd1, Scfd2, Scg2, Sclt1, Scn8a, Scnm1, Scp2, Scpep1, Scrn3, Scyl1, Sdad1, Sde2, Sdha,
Sdk1, Sdr39u1, Sec11a, Sec14l1, Sec16a, Sec22a, Sec22b, Sec23a, Sec24b, Sec24c, Sec24d, Sec31a, Sec61a1, Sec61a2, Sec61b, Sec62, Secisbp2, Sel1l, Selenof, Selenow, Sema3a, Sema4c, Senp3, Senp5, Senp8,
Sephs2, Sepsecs, Septin10, Septin2, Septin3, Septin7, Serac1, Serbp1, Serf1, Serf2, Serinc1, Serpini1, Sertad1, Sertad2, Sertad3, Sertad4, Sesn1, Sesn3, Setbp1, Setd1a, Setd1b, Setd2, Setd5, Setdb2, Sez6,
Sf3a2, Sf3a3, Sfi1, Sfrp2, Sfswap, Sfxn2, Sfxn4, Sgcb, Sgcd, Sgce, Sgf29, Sgip1, Sgk3, Sgms1, Sgo2, Sgpl1, Sh2b1, Sh2b3, Sh2d3c, Sh2d7, Sh3bgrl2, Sh3bgrl3, Sh3bp4, Sh3bp5l, Sh3gl1,
Sh3gl2, Sh3glb2, Sh3kbp1, Sh3rf1, Sh3rf3, Shank2, Shank3, Shb, Shc1, Shc2, Shcbp1l, Shf, Shisa5, Shisa7, Shisa9, Shld1, Shprh, Shroom3, Siah3, Sigmar1, Sik2, Sik3, Sike1, Sil1, Sin3a,
Sipa1l3, Sir2l1, Siral2, Sirpa, Sirt1, Sirt2, Sirt6, Siva1, Skic8, Skil, Slain1, Slbp, Slc10a6, Slc11a2, Slc12a2, Slc12a5, Slc16a1, Slc16a11, Slc16a13, Slc16a14, Slc16a6, Slc16a9, Slc17a5, Slc1a1, Slc1a2,
Slc20a1, Slc22a21, Slc22a23, Slc22a5, Slc25a1, Slc25a11, Slc25a14, Slc25a16, Slc25a17, Slc25a22, Slc25a23, Slc25a25, Slc25a29, Slc25a3, Slc25a30, Slc25a32, Slc25a33, Slc25a36, Slc25a39, Slc25a4, Slc25a40, Slc25a46, Slc25a51, Slc25a53, Slc26a6,
Slc28a3, Slc29a1, Slc29a4, Slc2a6, Slc2a8, Slc30a1, Slc30a3, Slc30a9, Slc31a1, Slc31a2, Slc33a1, Slc35a1, Slc35a2, Slc35a4, Slc35a5, Slc35b1, Slc35b4, Slc35e4, Slc35f2, Slc35f3, Slc35f5, Slc35g1, Slc35h1, Slc38a12, Slc38a2,
Slc38a9, Slc39a1, Slc39a13, Slc39a14, Slc39a9, Slc3a2, Slc41a1, Slc44a5, Slc45a3, Slc49a4, Slc4a2, Slc4a3, Slc4a7, Slc5a3, Slc5a6, Slc60a2a, Slc61a1, Slc66a1, Slc66a2, Slc6a15, Slc6a17, Slc6a6, Slc6a9, Slc75a1, Slc7a4,
Slc7a5, Slc7a6os, Slc8a2, Slc9a1, Slc9a4, Slc9d1, Slco3a1, Slco5a1, Slf1, Slf2, Slfnl1, Slirp, Slit1, Sltm, Slx4, Slx4ip, Smad2, Smad3, Smad4, Smad5, Smad7, Smarcal1, Smarcc1, Smarcc2, Smarcd1,
Smarcd3, Smarce1, Smc1a, Smc2, Smc5, Smchd1, Smcr8, Smdt1, Smg1, Smg5, Smg6, Smg9, Smim11, Smim12, Smim13, Smim14, Smim29, Smim33, Smim7, Smndc1, Smox, Smpd2, Smpd3, Smurf1, Smyd2,
Smyd3, Smyd4, Smyd5, Snap23, Snap25, Snap29, Snap47, Snapc3, Snca, Snd1, Sned1, Snf8, Snhg16, Snrnp25, Snrnp35, Snrnp48, Snrnp70, Snrpa1, Snrpc, Snrpd1, Snrpd3, Snrpg, Sntg1, Sntn, Snw1,
Snx1, Snx10, Snx15, Snx17, Snx18, Snx2, Snx27, Snx3, Snx32, Snx6, Snx7, Sobp, Socs1, Socs3, Socs4, Socs5, Sod1, Son, Sorbs2, Sorcs1, Sorcs2, Sorcs3, Sos1, Sowahc, Sox1,
Sox12, Sox5, Sox9, Sp1, Sp9, Spaca6, Spag4, Spag9, Sparcl1, Spata2, Spata2l, Spata31e2, Spata33, Spata45, Spata6l, Spata7, Spats2l, Spcs2, Spdye4b, Specc1l, Spef1l, Spg11, Spg7, Sphk1, Sphk2,
Spin1, Spindoc, Spink13, Spire2, Spmip7, Spmip9, Spns1, Spop, Spout1, Sppl2b, Spred1, Spred2, Spring1, Sprtn, Spryd3, Spryd4, Spsb1, Spsb3, Spsb4, Sptbn1, Sptbn4, Sptlc2, Sptssa, Spty2d1, Sra1,
Src, Srcap, Srd5a1, Srd5a3, Srebf2, Srfbp1, Srgap3, Srl, Srm, Srp19, Srp9, Srpk2, Srpra, Srprb, Srr, Srrd, Srrm1, Srrm2, Srrm4, Srrt, Srsf1, Srsf10, Srsf11, Srsf2, Srsf3,
Srsf5, Srsf6, Srxn1, Ss18l1, Ss18l2, Ssbp1, Ssbp2, Ssbp3, Ssc4d, Ssh1, Ssr1, Ssrp1, Sst, Ssx2ip, St13, St3gal3, St8sia1, St8sia3, St8sia5, Stac, Stag3, Stam, Stambp, Stambpl1, Stard13,
Stard3nl, Stard4, Stard7, Stat3, Stc2, Stim2, Stk11ip, Stk25, Stk3, Stk36, Stk38, Stk4, Stk40, Stkld1, Stmn1, Stoml1, Ston2, Stpg1, Stpg2, Strbp, Strip1, Strn3, Stt3b, Stub1, Stum,
Stx12, Stx16, Stx4a, Stx8, Stxbp1, Stxbp4, Stxbp6, Styx, Styxl1, Sub1, Sucla2, Suclg1, Suco, Sufu, Sugp2, Sugt1, Sult2b1, Sun1, Sun2, Supt20, Supt3, Supt4a, Supt5, Supt6, Supv3l1,
Surf1, Surf2, Surf4, Surf6, Susd2, Susd4, Susd6, Suv39h2, Suz12, Svbp, Syf2, Syk, Syn1, Syn2, Syncrip, Syne2, Syne3, Synj1, Synpo, Synrg, Sypl1, Sys1, Syt4, Syt5, Syt9,
Syvn1, Szt2, Tab1, Taco1, Tacr3, Tada1, Taf10, Taf11, Taf12, Taf13, Taf15, Taf1d, Taf5, Taf5l, Taf6, Taf8, Taf9, Tafa1, Tafa2, Tagln3, Taldo1, Tamm41, Tanc2, Tango6, Taok2,
Taok3, Tap1, Tapbp, Tas1r1, Tasor2, Tasp1, Tatdn1, Tax1bp3, Tbc1d1, Tbc1d10b, Tbc1d13, Tbc1d14, Tbc1d15, Tbc1d17, Tbc1d19, Tbc1d22a, Tbc1d25, Tbc1d30, Tbc1d31, Tbc1d9, Tbc1d9b, Tbcd, Tbcel, Tbk1, Tbkbp1,
Tbl1xr1, Tbl2, Tbp, Tbr1, Tbrg4, Tbx6, Tbxas1, Tcaf1, Tcea1, Tcerg1, Tcf12, Tcf24, Tcf25, Tcf3, Tcf4, Tcof1, Tcp1, Tcp11l2, Tcta, Tcte2, Tctn1, Tdp1, Tdp2, Tdrkh, Tec,
Tecpr2, Tecr, Tedc1, Teddm2, Tef, Telo2, Ten1, Tenm2, Tenm4, Tent4a, Tepsin, Terf1, Tes, Tet2, Tet3, Tex10, Tex14, Tex15, Tex26, Tex264, Tex30, Tex9, Tfam, Tfap4, Tfb1m,
Tfcp2, Tfg, Tfip11, Tfpt, Tfrc, Tgfb1, Tgfb1i1, Tgfb2, Tgfbr1, Tgfbrap1, Tgoln1, Thap11, Thap2, Thap4, Thap7, Them4, Them6, Them7, Thg1l, Thnsl1, Thoc1, Thoc6, Thra, Thrb, Thsd7a,
Thtpa, Thumpd1, Thumpd3, Thyn1, Tia1, Tial1, Tiam1, Tiam2, Tigd5, Timm10b, Timm22, Timm44, Timm50, Timm9, Tiparp, Tiprl, Tlcd1, Tlcd2, Tlcd5, Tle1, Tle3, Tle4, Tll1, Tll2, Tln1,
Tm2d2, Tm7sf2, Tm7sf3, Tm9sf4, Tma7, Tmbim1, Tmbim4, Tmcc1, Tmcc2, Tmco6, Tmed1, Tmed3, Tmed7, Tmed9, Tmeff1, Tmeff2, Tmem107, Tmem108, Tmem109, Tmem11, Tmem116, Tmem117, Tmem120a, Tmem120b, Tmem130,
Tmem131, Tmem135, Tmem138, Tmem14c, Tmem154, Tmem161a, Tmem167b, Tmem170, Tmem175, Tmem179, Tmem19, Tmem198b, Tmem203, Tmem205, Tmem218, Tmem219, Tmem230, Tmem237, Tmem242, Tmem243, Tmem248, Tmem25, Tmem256, Tmem259, Tmem260,
Tmem266, Tmem267, Tmem33, Tmem39b, Tmem41b, Tmem42, Tmem59l, Tmem60, Tmem63a, Tmem63b, Tmem65, Tmem74b, Tmem79, Tmem86a, Tmem87a, Tmem87b, Tmem9, Tmem94, Tmem97, Tmem9b, Tmpo, Tmsb10, Tmtc2, Tmtc3, Tmtc4,
Tmub1, Tmub2, Tmx1, Tmx3, Tmx4, Tnc, Tnfaip3, Tnfaip6, Tnfrsf11a, Tnfrsf22, Tnfrsf9, Tnik, Tnip1, Tnip2, Tnk2, Tnpo1, Tnpo3, Tnrc18, Tnrc6c, Tob1, Tob2, Toe1, Tom1l2, Tomm34, Tomm40,
Tomm40l, Tomm7, Top1, Top2a, Top2b, Top3a, Topbp1, Topors, Tor1aip1, Tor1aip2, Tor1b, Tox2, Tpbg, Tph2, Tpi1, Tpm1, Tpm2, Tpm3, Tpmt, Tpp2, Tpr, Tprkb, Tpst2, Tpt1, Tra2a,
Traf4, Traf6, Traf7, Trak2, Tram1, Tram2, Trank1, Trap1, Trappc13, Trappc2, Trappc2b, Trappc2l, Trappc4, Trappc5, Trappc6a, Trappc6b, Trbj2-2, Trbj2-3, Trbj2-4, Trbj2-5, Trbj2-7, Trdmt1, Triap1, Trib1, Trib3,
Trim2, Trim23, Trim24, Trim28, Trim32, Trim36, Trim37, Trim39, Trim41, Trim44, Trim45, Trim7, Trim71, Triobp, Trip11, Trip12, Trip4, Trmo, Trmt10a, Trmt10b, Trmt112, Trmt2a, Trmt44, Trmt6, Trmt61a,
Trmt9b, Trmu, Trnau1ap, Trnp1, Trp53bp1, Trp53bp2, Trp53inp2, Trpc4ap, Trpc6, Trpm4, Trpm8, Trrap, Trub1, Trub2, Tsacc, Tsc1, Tsc22d1, Tsc22d2, Tsc22d3, Tsen2, Tsen34, Tsen54, Tsfm, Tsg101, Tsga10,
Tsga10ip, Tshz1, Tspan13, Tspan14, Tspan15, Tspan3, Tspan31, Tspan4, Tspan5, Tspan9, Tspyl1, Tssc4, Tst, Ttbk1, Ttbk2, Ttc1, Ttc13, Ttc14, Ttc17, Ttc19, Ttc21a, Ttc21b, Ttc27, Ttc3, Ttc33,
Ttc34, Ttc39b, Ttc39d, Ttc4, Ttc41, Ttc5, Ttc8, Ttc9c, Ttf1, Tti2, Ttk, Ttll11, Ttll4, Ttll5, Ttll7, Ttpa, Tuba1b, Tubb2a, Tubb3, Tubb4b, Tubb5, Tube1, Tubg1, Tubgcp2, Tubgcp5,
Tufm, Tut1, Tvp23a, Tvp23b, Twf1, Twf2, Twnk, Txn2, Txndc12, Txndc5, Txnip, Txnl1, Txnl4a, Txnl4b, Txnrd1, Txnrd2, Tyw1, Tyw5, U2af1, U2af1l4, U2af2, U2surp, Uap1, Uba1, Uba5,
Uba52, Uba6, Ubac1, Ubac2, Ubald1, Ubap1, Ubap2, Ubap2l, Ubb, Ubc, Ube2e3, Ube2f, Ube2g1, Ube2h, Ube2i, Ube2n, Ube2o, Ube2q1, Ube2q2, Ube2ql1, Ube2s, Ube2v1, Ube2w, Ube3a, Ube3b,
Ube3c, Ube4a, Ube4b, Ubfd1, Ubl3, Ubl4a, Ubl5, Ublcp1, Ubn1, Ubn2, Ubox5, Ubp1, Ubqln1, Ubr3, Ubr4, Ubr5, Ubtd2, Ubxn2b, Ubxn7, Ubxn8, Uchl1, Uchl3, Uck2, Uevld, Ufl1,
Ufm1, Ufsp2, Ugcg, Ugdh, Uggt1, Uggt2, Ugp2, Uhmk1, Uhrf2, Ulk2, Ulk4, Unc13a, Unc13b, Unc45a, Unc50, Unc5a, Unc5c, Unk, Unkl, Upb1, Upf1, Upf2, Upf3a, Upp2, Uqcc2,
Uqcc4, Uqcrb, Uqcrc2, Uqcrq, Urb1, Urb2, Urgcp, Urod, Usf2, Uso1, Usp1, Usp10, Usp11, Usp14, Usp15, Usp19, Usp2, Usp20, Usp21, Usp22, Usp25, Usp27x, Usp28, Usp29, Usp3,
Usp31, Usp32, Usp34, Usp36, Usp37, Usp38, Usp4, Usp47, Usp48, Usp49, Usp5, Usp53, Usp6nl, Usp9x, Uspl1, Utp14b, Utp15, Utp18, Utp20, Utp3, Uvssa, Uxs1, Vamp2, Vamp3, Vamp4,
Vangl1, Vangl2, Vapa, Vapb, Vars1, Vars2, Vasp, Vav2, Vav3, Vax2, Vcf1, Vcp, Vdac1, Vdac2, Vegfa, Vegfd, Vezf1, Vezt, Vgf, Vgll3, Vgll4, Vhl, Virma, Vkorc1, Vkorc1l1,
Vma12, Vma22, Vmac, Vmn1r4, Vmp1, Vps11, Vps13b, Vps18, Vps26a, Vps26b, Vps26c, Vps29, Vps33a, Vps35, Vps37a, Vps4a, Vps4b, Vps51, Vps52, Vps53, Vps72, Vrk1, Vstm2b, Vstm2l, Vsx2,
Vta1, Vti1a, Vti1b, Vtn, Vwa1, Vwa5b2, Vwa8, Vwc2, Vxn, Wars1, Wasf2, Washc3, Washc4, Washc5, Wasl, Wbp1, Wbp1l, Wbp4, Wdfy1, Wdfy2, Wdfy3, Wdhd1, Wdpcp, Wdr11, Wdr12,
Wdr18, Wdr25, Wdr31, Wdr33, Wdr35, Wdr36, Wdr37, Wdr4, Wdr43, Wdr44, Wdr45b, Wdr48, Wdr53, Wdr54, Wdr55, Wdr59, Wdr62, Wdr73, Wdr75, Wdr77, Wdr83, Wdr83os, Wdr89, Wdr91, Wdtc1,
Wee2, Wfs1, Whamm, Wif1, Wipf2, Wipf3, Wipi1, Wipi2, Wnk1, Wnt11, Wnt5a, Wnt7a, Wrn, Wrnip1, Wscd1, Wtap, Xbp1, Xkr4, Xkr7, Xndc1, Xntrpc, Xpc, Xpnpep1, Xpnpep3, Xpo1,
Xpo5, Xpo7, Xpot, Xrcc2, Xrcc3, Xrra1, Xylt1, Yae1d1, Yars1, Yars2, Ybx2, Ydjc, Yeats4, Yif1b, Yipf3, Yipf4, Yipf7, Yju2, Ylpm1, Ypel1, Ypel3, Ypel4, Ythdc1, Ythdf3, Ywhag,
Ywhaz, Yy1, Zbed3, Zbed4, Zbed6, Zbtb1, Zbtb10, Zbtb11, Zbtb12, Zbtb14, Zbtb16, Zbtb17, Zbtb18, Zbtb20, Zbtb21, Zbtb22, Zbtb25, Zbtb26, Zbtb3, Zbtb37, Zbtb38, Zbtb40, Zbtb44, Zbtb45, Zbtb46,
Zbtb5, Zbtb6, Zbtb7c, Zbtb8os, Zbtb9, Zc3h11a, Zc3h13, Zc3h15, Zc3h18, Zc3h4, Zc3hc1, Zc4h2, Zcchc10, Zcchc14, Zcchc17, Zcchc18, Zcchc2, Zcchc3, Zcwpw1, Zdbf2, Zdhhc13, Zdhhc14, Zdhhc17, Zdhhc5, Zdhhc6,
Zdhhc8, Zeb1, Zeb2, Zer1, Zfand2a, Zfand2b, Zfas1, Zfc3h1, Zfhx2, Zfp101, Zfp110, Zfp113, Zfp14, Zfp143, Zfp146, Zfp148, Zfp157, Zfp174, Zfp180, Zfp184, Zfp189, Zfp202, Zfp217, Zfp24, Zfp248,
Zfp260, Zfp263, Zfp266, Zfp27, Zfp281, Zfp286, Zfp292, Zfp318, Zfp324, Zfp329, Zfp335, Zfp341, Zfp354c, Zfp358, Zfp37, Zfp382, Zfp384, Zfp385b, Zfp397, Zfp398, Zfp40, Zfp407, Zfp408, Zfp41, Zfp414,
Zfp420, Zfp422, Zfp426, Zfp428, Zfp438, Zfp444, Zfp446, Zfp451, Zfp457, Zfp458, Zfp46, Zfp511, Zfp512b, Zfp513, Zfp516, Zfp524, Zfp532, Zfp553, Zfp566, Zfp568, Zfp574, Zfp575, Zfp593, Zfp597, Zfp60,
Zfp605, Zfp609, Zfp61, Zfp62, Zfp637, Zfp644, Zfp646, Zfp65, Zfp652, Zfp655, Zfp661, Zfp664, Zfp667, Zfp668, Zfp672, Zfp677, Zfp68, Zfp687, Zfp688, Zfp69, Zfp696, Zfp7, Zfp704, Zfp710, Zfp74,
Zfp758, Zfp764l1, Zfp771, Zfp772, Zfp784, Zfp786, Zfp790, Zfp799, Zfp81, Zfp82, Zfp827, Zfp830, Zfp839, Zfp84, Zfp846, Zfp865, Zfp866, Zfp87, Zfp871, Zfp9, Zfp91, Zfp93, Zfp933, Zfp94, Zfp948,
Zfp952, Zfp954, Zfp958, Zfpl1, Zfr, Zfr2, Zfx, Zfyve1, Zfyve16, Zfyve19, Zfyve28, Zgpat, Zhx3, Zik1, Zkscan16, Zkscan2, Zkscan5, Zkscan6, Zkscan8, Zmiz1, Zmiz2, Zmpste24, Zmym2, Zmynd11, Zmynd19,
Zmynd8, Znfx1, Zng1, Znhit3, Znrf1, Znrf3, Zranb1, Zrsr2, Zscan12, Zscan22, Zscan26, Zswim4, Zswim6, Zswim7, Zswim8, Zswim9, Zw10, Zwilch, Zwint, Zxdc, Zyg11b, Zyx, Zzz3

Transcription factor: Npas4 (neuronal PAS domain protein 4)
